Organism: Sus scrofa
Source: Gene Ontology annotations
Aspect: molecular function
Evidence codes: IBA biological aspect of ancestor; IEA electronic annotation

Genes annotated directly (5):
- STBD1 (starch binding domain 1): enables, IEA
- PPP1R3C (protein phosphatase 1 regulatory subunit 3C): enables, IBA; IEA
- PPP1R3F (protein phosphatase 1 regulatory subunit 3F): enables, IBA; IEA
- PPP1R3G (protein phosphatase 1 regulatory subunit 3G): enables, IBA; IEA
- EPM2A (EPM2A glucan phosphatase, laforin): enables, IEA

Genes annotated directly: enables, IBA (4):
- PPP1R3A (protein phosphatase 1 regulatory subunit 3A)
- PPP1R3B (protein phosphatase 1 regulatory subunit 3B)
- PPP1R3D (protein phosphatase 1 regulatory subunit 3D)
- PPP1R3E (protein phosphatase 1 regulatory subunit 3E)

GO term: glycogen binding
Binding to glycogen.
Identifier: GO:2001069
Parent terms: is a polysaccharide binding
